Organism: Mus musculus
Source: Alliance of Genome Resources curated wild-type expression
Aspect: anatomical structure

Genes expressed here (1):
- Hoxb6 (homeobox B6): (TS19, RNA in situ) PMID:8104549

Structure: L5 vertebral pre-cartilage condensation
Identifier: EMAPA:19354
Parent terms: part of lumbar vertebral pre-cartilage condensation
